GO term: calcium ion sensor activity
Species: Macaca mulatta
Database: Gene Ontology annotations
Description: Binding to and responding, e.g. by conformational change, to changes in the cellular level of calcium ions (Ca2+).
Identifier: GO:0061891
Parent terms: is a metal ion sensor activity
Aspect: molecular function
Evidence codes: IBA biological aspect of ancestor; IEA electronic annotation

Genes annotated directly (4):
- EFCAB9 (EF-hand calcium binding domain 9): enables, IBA; IEA
- EFHB (EF-hand domain family member B): enables, IBA; IEA
- EFHD1 (EF-hand domain family member D1): enables, IEA; IBA
- SYT1 (synaptotagmin 1): enables, IBA; IEA

Genes annotated directly: enables, IBA (14):
SYT13, SYT8, SYT15, SYT10, SYT17, SYT3, SYT6, SYT11, SYT9, SYT2, SYT5, SYT4, SYT12, SYT7

Genes annotated directly: enables, IEA (4):
- EFHD2 (EF-hand domain family member D2)
- MICU1 (mitochondrial calcium uptake 1)
- MICU2 (mitochondrial calcium uptake 2)
- MICU3 (mitochondrial calcium uptake family member 3)
